Organism: Saccharomyces cerevisiae S288C
Source: Gene Ontology annotations
Aspect: biological process
Evidence codes: IBA biological aspect of ancestor; IMP mutant phenotype

Genes annotated directly (1):
- PDH1 (putative 2-methylcitrate dehydratase): involved in, IMP PMID:11179416; IBA

Further genes annotated to more specific terms (2):
- CIT3 (citrate (Si)-synthase CIT3)
- ICL2 (methylisocitrate lyase ICL2)

GO term: propionate metabolic process
The chemical reactions and pathways involving propionate, the anion derived from propionic (propanoic) acid, a carboxylic acid important in the energy metabolism of ruminants.
Identifier: GO:0019541
Synonyms: propanoate metabolic process; propanoate metabolism; propionate metabolism
Parent terms: is a short-chain fatty acid metabolic process
Child terms with annotated genes: propionate catabolic process (3)
